Endothelial precursor cell, Peripheral blood
Homo sapiens, CellMarker 2.0

Cell Ontology: CL:0002619
Papers: Prognostic significance of circulating and endothelial progenitor cell markers in type 2 diabetic foot. International journal of vascular medicine 2014 (PMID 24624298)
Tissue: Peripheral blood
Condition: normal

Marker genes (2):
- KDR (kinase insert domain receptor): experiment (PMID 24624298)
- PECAM1 (platelet and endothelial cell adhesion molecule 1): reported as CD31; experiment (PMID 24624298)
